Gene list: decreased cardiac output
Species: Mus musculus (genes given as human orthologs)
Database: Harmonizome dataset MPO Gene-Phenotype Associations
Description: reduction in the blood volume pumped by each ventricle per minute (Mammalian Phenotype Ontology, MP_0003393)
Link: http://www.informatics.jax.org/searches/Phat.cgi?id=MP:0003393
Set type: phenotype
Association: gene-phenotype associations from phenotyping studies of knockout mice
Measurement: association by various assays depending on phenotype

Genes (15):
PRKG1, GJC1, ARSB, PDLIM3, RXRA, PPARGC1A, LEPR, MYH6, MAPK1, IDUA, TPH1, NRG1, DDAH1, KLK3, NPPA
